# double-stranded methylated DNA binding

Organism: Mus musculus
Source: Gene Ontology annotations
Aspect: molecular function
Evidence codes: IBA biological aspect of ancestor; IDA direct assay; IEA electronic annotation; ISO sequence orthology; ISS sequence or structural similarity; NAS non-traceable author statement

Binding to double-stranded methylated DNA. Methylation of cytosine or adenine in DNA is an important mechanism for establishing stable heritable epigenetic marks.

Genes annotated directly (7):
- Zfp57 (zinc finger protein 57): enables, IDA PMID:30602440
- Zfp445 (zinc finger protein 445): enables, IDA PMID:30602440; IBA; IEA; ISO
- Mecp2 (methyl CpG binding protein 2): enables, IDA PMID:14593184; IDA PMID:15757975; IEA; IBA; 2 more
- Egr1 (early growth response 1): enables, ISS; IEA; ISO
- Macroh2a1 (macroH2A.1 histone): enables, IEA; ISO
- Wt1 (WT1 transcription factor): enables, ISS; ISO
- Mbd1 (methyl-CpG binding domain protein 1): enables, ISO PMID:11371345

Complexes and other annotated entities (1):
- MBD2/NuRD nucleosome remodeling and deacetylase complex: enables, NAS PMID:10444591

Identifier: GO:0010385
Parent terms: is a double-stranded DNA binding
